Organism: Homo sapiens
Source: CellMarker 2.0
Tissue: Tonsil
Condition: normal

Marker genes (5):
- CD11: experiment (PMID 8145036)
- CD14 (CD14 molecule): experiment (PMID 8145036)
- CR1 (complement C3b/C4b receptor 1 (Knops blood group)): reported as CD35; experiment (PMID 8145036)
- FCGR2A (Fc gamma receptor IIa): reported as CDw32; experiment (PMID 8145036)
- FCGR3A (Fc gamma receptor IIIa): reported as CD16; experiment (PMID 8145036)

Cell type: Myeloid cell, Tonsil
Cell Ontology: CL:0000763
Papers: Functionally active Epstein-Barr virus-transformed follicular dendritic cell-like cell lines. The Journal of experimental medicine 1994 (PMID 8145036)
